Gene list: Melanoma familial
Species: Homo sapiens
Database: Enrichr library Rare Diseases AutoRIF Gene Lists
Set type: genes associated with a disease
Resource: https://amp.pharm.mssm.edu/geneshot/

Genes (104):
- AFP (alpha fetoprotein)
- AIM2 (absent in melanoma 2)
- APC (APC regulator of Wnt signaling pathway)
- ARHGEF1 (Rho guanine nucleotide exchange factor 1)
- ATM (ATM serine/threonine kinase)
- BAD (BCL2 associated agonist of cell death)
- BAP1 (BRCA1 associated deubiquitinase 1)
- BAX (BCL2 associated X, apoptosis regulator)
- BCL2 (BCL2 apoptosis regulator)
- BCL2L1 (BCL2 like 1)
- BCL2L11 (BCL2 like 11)
- BCR (BCR activator of RhoGEF and GTPase)
- BIRC5 (baculoviral IAP repeat containing 5)
- BRAF (B-Raf proto-oncogene, serine/threonine kinase)
- BRCA1 (BRCA1 DNA repair associated)
- BRCA2 (BRCA2 DNA repair associated)
- CA2 (carbonic anhydrase 2)
- CASP1 (caspase 1)
- CASP3 (caspase 3)
- CASP8 (caspase 8)
- CD274 (CD274 molecule)
- CD28 (CD28 molecule)
- CD4 (CD4 molecule)
- CD44 (CD44 molecule (IN blood group))
- CD80 (CD80 molecule)
- CDC42 (cell division cycle 42)
- CDK2 (cyclin dependent kinase 2)
- CDK4 (cyclin dependent kinase 4)
- CDK6 (cyclin dependent kinase 6)
- CDKN1A (cyclin dependent kinase inhibitor 1A)
- CDKN2A (cyclin dependent kinase inhibitor 2A)
- CDKN2B (cyclin dependent kinase inhibitor 2B)
- CDKN2C (cyclin dependent kinase inhibitor 2C)
- CEACAM5 (CEA cell adhesion molecule 5)
- CTAG1B (cancer/testis antigen 1B)
- CTLA4 (cytotoxic T-lymphocyte associated protein 4)
- CXCL1 (C-X-C motif chemokine ligand 1)
- E2F1 (E2F transcription factor 1)
- EGF (epidermal growth factor)
- EGFR (epidermal growth factor receptor)
- ERBB2 (erb-b2 receptor tyrosine kinase 2)
- F10 (coagulation factor X)
- FAS (Fas cell surface death receptor)
- FOS (Fos proto-oncogene, AP-1 transcription factor subunit)
- FOXP3 (forkhead box P3)
- FYN (FYN proto-oncogene, Src family tyrosine kinase)
- GNAQ (G protein subunit alpha q)
- GPI (glucose-6-phosphate isomerase)
- HGF (hepatocyte growth factor)
- HLA-A (major histocompatibility complex, class I, A)
- IFIH1 (interferon induced with helicase C domain 1)
- IL10 (interleukin 10)
- IL18 (interleukin 18)
- KIT (KIT proto-oncogene, receptor tyrosine kinase)
- LGALS3 (galectin 3)
- MAGEA1 (MAGE family member A1)
- MAGEA3 (MAGE family member A3)
- MAGEA4 (MAGE family member A4)
- MAGEB1 (MAGE family member B1)
- MAGEB2 (MAGE family member B2)
- MAGED1 (MAGE family member D1)
- MAVS (mitochondrial antiviral signaling protein)
- MC1R (melanocortin 1 receptor)
- MCAM (melanoma cell adhesion molecule)
- MCL1 (MCL1 apoptosis regulator, BCL2 family member)
- MIA (MIA SH3 domain containing)
- MITF (melanocyte inducing transcription factor)
- MKI67 (marker of proliferation Ki-67)
- MLANA (melan-A)
- MTOR (mechanistic target of rapamycin kinase)
- MYC (MYC proto-oncogene, bHLH transcription factor)
- NLRC4 (NLR family CARD domain containing 4)
- NLRP1 (NLR family pyrin domain containing 1)
- NLRP3 (NLR family pyrin domain containing 3)
- NODAL (nodal growth differentiation factor)
- NRAS (NRAS proto-oncogene, GTPase)
- OSM (oncostatin M)
- PDCD1 (programmed cell death 1)
- PIP (prolactin induced protein)
- POMC (proopiomelanocortin)
- POT1 (protection of telomeres 1)
- PTEN (phosphatase and tensin homolog)
- PTK2 (protein tyrosine kinase 2)
- PYCARD (PYD and CARD domain containing)
- RAC1 (Rac family small GTPase 1)
- RET (ret proto-oncogene)
- RHO (rhodopsin)
- RHOA (ras homolog family member A)
- RIGI (RNA sensor RIG-I)
- S100B (S100 calcium binding protein B)
- SNAI1 (snail family transcriptional repressor 1)
- SRC (SRC proto-oncogene, non-receptor tyrosine kinase)
- STAT1 (signal transducer and activator of transcription 1)
- STAT3 (signal transducer and activator of transcription 3)
- TERT (telomerase reverse transcriptase)
- TFE3 (transcription factor binding to IGHM enhancer 3)
- TGFB1 (transforming growth factor beta 1)
- TLR3 (toll like receptor 3)
- TNF (tumor necrosis factor)
- TNFSF10 (TNF superfamily member 10)
- TP53 (tumor protein p53)
- TYR (tyrosinase)
- TYRP1 (tyrosinase related protein 1)
- XIAP (X-linked inhibitor of apoptosis)
